Organism: Canis lupus familiaris
Source: Gene Ontology annotations
Aspect: biological process
Evidence codes: IBA biological aspect of ancestor; IEA electronic annotation

Genes annotated directly (1):
- CDK5 (cyclin dependent kinase 5): involved in, IBA

Genes annotated directly: involved in, IEA (5):
A0A8I3N6F7 ATAD5 DBF4B SIX3 XPC

Further genes annotated to more specific terms (237):
LOC610150, DTL, CRY1, TBX2, INIP, FBXO5, NEK6, KLHL22, TIMELESS, E2F7, FANCD2, GEN1, KLHL18, USP44, FOXN3, CDK4, PAF1, NABP2, ZWINT, CCNE1, NAE1, CDC25A, CDC7, CPSF3, LOC119877459,
TFAP4, ACVR1, ANAPC11, HEXIM2, MARK3, NEK11, UIMC1, PSME3, ATP2B4, CDK3, A0A8I3P6F9, E2F1, BUB1, ADAMTS1, PITPNM1, RAD1, RGCC, HASPIN, DOT1L, MACROH2A1, ATRIP, RHNO1, RRM2, CDC20, A0A8I3NL89,
BUB1B, PKP3, CHMP4C, APPL2, ANAPC15, RCC2, RBL1, RAD9A, CLOCK, RB1, PAXIP1, DDB1, BABAM2, TPR, CCND3, MBLAC1, MNAT1, PAGR1, ZNF207, RAD51C, UBE2C, CDKN2C, ZNF655, CCNH, ZWILCH,
XRCC3, APBB2, LSM11, RPTOR, CDCA5, TOPBP1, CDK5RAP2, DTX3L, ANAPC4, HORMAD2, GPR15LG, TICRR, PTEN, MRE11, PKMYT1, ORC1, DONSON, INTS3, CDC6, MAD2L1, TEX14, CDC16, ANAPC5, LOC100684931, AMBRA1,
TAOK2, MAP3K20, KIF14, RAD21, CDK2, CDC25C, CDK6, EIF4G1, CDKN1B, ATR, CHEK1, ATM, CENPE, DLG1, NABP1, A0A8I3Q402, NEK10, PRKDC, TTI1, USP50, SACK1D, TP53BP1, LSM10, EME1, MAPK15,
DACT1, RRM2B, PLK1, A0A8I3N1C2, LCMT1, TTK, IER3, KMT2E, GPR132, PSME1, MUS81, BABAM1, CDC25B, WDR76, TRIP13, CDT1, CDC14A, RAB11A, DCUN1D3, CDK7, CCNE2, KANK2, CDKN1A, DNA2, STIL,
ZW10, USP28, FUNDC2, CDK1, CRNN, TCIM, PABIR3, CDC5L, PLK3, BIRC5, CCNQ, EZH2, MAD1L1, FGF10, GTPBP4, IK, PPP1R10, RFWD3, INHBA, ATF2, ZNF830, CHFR, TSNAX, ETAA1, CDKN1C,
HORMAD1, PPP2CA, SKA3, BLM, RBL2, A0A8I3P4A2, CCND1, NBN, STXBP4, RINT1, LOC100687713, SDE2, ZFYVE19, HUS1, A0A8I3S1N2, MAD2L1BP, VPS4A, MRNIP, CENPF, CCAR2, HECW2, MTBP, FEM1B, CDKN2B, AIF1,
CHEK2, FAM107A, KNTC1, H2AX, WEE1, DYRK3, RRM1, ABRAXAS1, MDC1, ZFP36L1, MOS, SASS6, RAD51B, TIPIN, SPDL1, APPL1, ATF5, INTS7, HINFP, MN1, TM4SF5, PSME2, BRCA1, NDC80, BRSK1,
ANKRD17, CDK5RAP3, ANAPC7, PLK5, NOP53, CDC23, APC, PDIK1L, RAD17, INO80, CDKN2D, CLSPN

GO term: regulation of cell cycle phase transition
Any process that modulates the frequency, rate or extent of cell cycle phase transition.
Identifier: GO:1901987
Synonyms: cell cycle control; regulation of cell cycle transition
Parent terms: is a regulation of cell cycle process
Regulates: regulates cell cycle phase transition
Child terms with annotated genes: regulation of cell cycle checkpoint (20); negative regulation of cell cycle phase transition (139); positive regulation of cell cycle phase transition (57); regulation of mitotic cell cycle phase transition (180); regulation of meiotic cell cycle phase transition (9); regulation of metaphase/anaphase transition of cell cycle (48); regulation of cell cycle G2/M phase transition (80); regulation of cell cycle G1/S phase transition (74)
